Organism: Homo sapiens
Source: Harmonizome dataset TISSUES Text-mining Tissue Protein Expression Evidence Scores
Set type: tissue
Association: protein-tissue associations from automated text-mining of biomedical literature
Measurement: association by text-mining

Genes (65):
CD34, IL3, TP53BP1, SLC27A6, THPO, PROM1, LGALS14, CD38, KITLG, NAGLU, FLT3, HOXD9, GPC4, H1-3, FGF4, IRX6, HOXA9, LGALS13, CD93, PRDX4, CMA1, FZD5, IRX3, FGF7, HSPA1A,
NES, NCAM1, HLA-C, CD4, IL27RA, CSF2, TSPO, NUP98, GALC, CD19, CD33, PAX4, IL6, IL10, PRF1, CD7, RBFOX3, WEE1, HOXA10, SRGN, ANGPT1, EPO, WNT10B, EIF3A, FZD1,
IL5, CD83, CCL3, EVPL, BDNF, VEGFA, CES1, COBL, TNF, NGF, ETV3, ELAVL3, TIE1, RNASE2, LINC00207

Gene set: umbilical cord blood cell
The blood from the umbilical cord of a newborn baby contains high concentrations of stem cells (cells from which all blood cells develop). (BRENDA Tissue and Enzyme Source Ontology, BTO_0004054)
